# ATF1

Organism: Homo sapiens
Source: miEAA, TransmiR Transcription factors precursor

microRNAs (186):
hsa-let-7g, hsa-mir-10393, hsa-mir-10394, hsa-mir-1181, hsa-mir-1184-1, hsa-mir-12119, hsa-mir-12136, hsa-mir-1236, hsa-mir-1302-10, hsa-mir-1302-2, hsa-mir-1302-5, hsa-mir-132, hsa-mir-1322, hsa-mir-148b, hsa-mir-1537, hsa-mir-15b, hsa-mir-16-2, hsa-mir-194-1, hsa-mir-21, hsa-mir-212, hsa-mir-215, hsa-mir-219a-1, hsa-mir-22, hsa-mir-2277, hsa-mir-2278,
hsa-mir-23b, hsa-mir-24-1, hsa-mir-27b, hsa-mir-29b-2, hsa-mir-29c, hsa-mir-3064, hsa-mir-30b, hsa-mir-30c-1, hsa-mir-30d, hsa-mir-30e, hsa-mir-3115, hsa-mir-3122, hsa-mir-3136, hsa-mir-3140, hsa-mir-3143, hsa-mir-3146, hsa-mir-3153, hsa-mir-3157, hsa-mir-3162, hsa-mir-3165, hsa-mir-3175, hsa-mir-3177, hsa-mir-3184, hsa-mir-3188, hsa-mir-3193,
hsa-mir-3198-2, hsa-mir-3199-2, hsa-mir-320a, hsa-mir-339, hsa-mir-33a, hsa-mir-3651, hsa-mir-3661, hsa-mir-3662, hsa-mir-3677, hsa-mir-3913-1, hsa-mir-3913-2, hsa-mir-3916, hsa-mir-3940, hsa-mir-423, hsa-mir-4263, hsa-mir-4423, hsa-mir-4434, hsa-mir-4442, hsa-mir-4444-1, hsa-mir-4453, hsa-mir-4479, hsa-mir-4485, hsa-mir-4496, hsa-mir-4511, hsa-mir-4512,
hsa-mir-4517, hsa-mir-4522, hsa-mir-4642, hsa-mir-4645, hsa-mir-4646, hsa-mir-4657, hsa-mir-4665, hsa-mir-4666a, hsa-mir-4677, hsa-mir-4690, hsa-mir-4706, hsa-mir-4716, hsa-mir-4720, hsa-mir-4721, hsa-mir-4723, hsa-mir-4727, hsa-mir-4730, hsa-mir-4733, hsa-mir-4738, hsa-mir-4742, hsa-mir-4748, hsa-mir-4749, hsa-mir-4750, hsa-mir-4754, hsa-mir-4757,
hsa-mir-4761, hsa-mir-4782, hsa-mir-4784, hsa-mir-4786, hsa-mir-4793, hsa-mir-4999, hsa-mir-5004, hsa-mir-5047, hsa-mir-5087, hsa-mir-5088, hsa-mir-5091, hsa-mir-5092, hsa-mir-5188, hsa-mir-544b, hsa-mir-548f-3, hsa-mir-5698, hsa-mir-5706, hsa-mir-580, hsa-mir-583, hsa-mir-588, hsa-mir-589, hsa-mir-597, hsa-mir-6070, hsa-mir-6077, hsa-mir-6081,
hsa-mir-612, hsa-mir-6132, hsa-mir-6133, hsa-mir-619, hsa-mir-629, hsa-mir-630, hsa-mir-638, hsa-mir-640, hsa-mir-643, hsa-mir-649, hsa-mir-6501, hsa-mir-6508, hsa-mir-6514, hsa-mir-6516, hsa-mir-658, hsa-mir-6721, hsa-mir-6743, hsa-mir-6748, hsa-mir-6756, hsa-mir-6758, hsa-mir-6769a, hsa-mir-6791, hsa-mir-6793, hsa-mir-6799, hsa-mir-6806,
hsa-mir-6807, hsa-mir-6812, hsa-mir-6816, hsa-mir-6822, hsa-mir-6825, hsa-mir-6831, hsa-mir-6832, hsa-mir-6833, hsa-mir-6840, hsa-mir-6850, hsa-mir-6852, hsa-mir-6853, hsa-mir-6855, hsa-mir-6859-1, hsa-mir-6859-3, hsa-mir-6862-1, hsa-mir-6862-2, hsa-mir-6866, hsa-mir-6875, hsa-mir-6883, hsa-mir-6884, hsa-mir-6886, hsa-mir-7109, hsa-mir-7112, hsa-mir-7114,
hsa-mir-7161, hsa-mir-761, hsa-mir-769, hsa-mir-7846, hsa-mir-7851, hsa-mir-7974, hsa-mir-7976, hsa-mir-877, hsa-mir-940, hsa-mir-942, hsa-mir-943
